negative regulation of CD8-positive, alpha-beta T cell differentiation
Rattus norvegicus, Gene Ontology annotations

Any process that stops, prevents, or reduces the rate of CD8-positive, alpha-beta T cell differentiation.

Identifier: GO:0043377
Synonyms: down regulation of CD8-positive, alpha-beta T cell differentiation; down-regulation of CD8-positive, alpha-beta T cell differentiation; downregulation of CD8-positive, alpha-beta T cell differentiation; negative regulation of CD8-positive T lymphocyte differentiation; negative regulation of CD8-positive T-cell differentiation; negative regulation of CD8-positive T-lymphocyte differentiation
Parent terms: is a regulation of CD8-positive, alpha-beta T cell differentiation; is a negative regulation of alpha-beta T cell differentiation; is a negative regulation of CD8-positive, alpha-beta T cell activation
Regulates: negatively regulates CD8-positive, alpha-beta T cell differentiation
Aspect: biological process
Evidence codes: IEA electronic annotation; ISO sequence orthology; ISS sequence or structural similarity

Genes annotated directly (3):
- Zbtb7b (zinc finger and BTB domain containing 7B): involved in, IEA; ISO
- Socs1 (suppressor of cytokine signaling 1): involved in, ISS; ISO
- Slc4a2 (solute carrier family 4 member 2): involved in, ISS; ISO
